Organism: Candida albicans SC5314
Source: Gene Ontology annotations
Aspect: biological process
Evidence codes: IBA biological aspect of ancestor; IEA electronic annotation

Genes annotated directly (3):
- IRR1 (Irr1p): involved in, IBA
- MCD1 (kleisin alpha): acts upstream of or within, IEA
- SMC1 (cohesin subunit): acts upstream of or within, IEA | involved in, IBA

Further genes annotated to more specific terms (16):
- PPH21 (phosphoprotein phosphatase 2A catalytic subunit)
- ECO1
- SMC3 (cohesin subunit)
- CAALFM_C201240CA (uncharacterized protein)
- CAALFM_C407220CA (cohesin-loading factor complex subunit)
- CAALFM_C110630CA (uncharacterized protein)
- PDS5 (Pds5p)
- CDC5 (polo kinase)
- NAT5 (peptide alpha-N-acetyltransferase subunit)
- SNF2 (SWI/SNF catalytic subunit)
- TPD3 (protein phosphatase 2A structural subunit)
- RTS1 (protein phosphatase 2A regulatory subunit)
- REC8
- DCC1 (Dcc1p)
- RAD32 (DNA-directed DNA polymerase eta)
- BUB1 (protein kinase)

GO term: sister chromatid cohesion
The cell cycle process in which the sister chromatids of a replicated chromosome become tethered to each other.
Identifier: GO:0007062
Synonyms: cohesion-mediated DNA tethering
Parent terms: is a cell cycle process; is a chromosome organization
Child terms with annotated genes: mitotic sister chromatid cohesion (10); establishment of sister chromatid cohesion (2); maintenance of sister chromatid cohesion (5); meiotic sister chromatid cohesion (6); centromeric sister chromatid cohesion (4)
